# CUT catabolic process

Organism: Rattus norvegicus
Source: Gene Ontology annotations
Aspect: biological process
Evidence codes: IBA biological aspect of ancestor; IEA electronic annotation; ISO sequence orthology

The chemical reactions and pathways resulting in the breakdown of cryptic unstable transcripts (CUTs).

Genes annotated directly (4):
- Dis3 (DIS3 exosome endoribonuclease and 3'-5' exoribonuclease): involved in, IEA; ISO
- Exosc10 (exosome component 10): involved in, IEA; ISO
- Exosc2 (exosome component 2): involved in, IBA
- Exosc3 (exosome component 3): involved in, IBA; IEA; ISO

Further genes annotated to more specific terms (1):
- Zcchc7 (zinc finger CCHC-type containing 7)

Identifier: GO:0071034
Synonyms: cryptic unstable transcript catabolic process
Parent terms: is a RNA catabolic process
Child terms with annotated genes: nuclear polyadenylation-dependent CUT catabolic process (2)
